Epithelial cell, Mammary gland, Breast Cancer
Homo sapiens, CellMarker 2.0

Cell Ontology: CL:0000066
Papers: CRYβB2 enhances tumorigenesis through upregulation of nucleolin in triple negative breast cancer. Oncogene 2021 (PMID 34341513)
Tissue: Mammary gland
Condition: Breast Cancer

Marker genes (1):
- CK18: experiment (PMID 34341513)
